Gene list: Cholesteatoma
Species: Homo sapiens
Database: Harmonizome dataset DisGeNET Gene-Disease Associations
Link: https://www.disgenet.org/browser/0/1/0/C0008373
Set type: disease
Association: gene-disease associations curated from genetic association studies
Measurement: genetic association by data aggregation from genome-wide association and other genetic association studies

Genes (129):
- A1BG (alpha-1-B glycoprotein)
- ABCA4 (ATP binding cassette subfamily A member 4)
- ABCC11 (ATP binding cassette subfamily C member 11)
- AHSA1 (activator of HSP90 ATPase activity 1)
- AIMP2 (aminoacyl tRNA synthetase complex interacting multifunctional protein 2)
- AKT1 (AKT serine/threonine kinase 1)
- ANGPT2 (angiopoietin 2)
- AREG (amphiregulin)
- ATN1 (atrophin 1)
- ATXN3 (ataxin 3)
- BECN1 (beclin 1)
- BMI1 (BMI1 proto-oncogene, polycomb ring finger)
- BMP2 (bone morphogenetic protein 2)
- BMP4 (bone morphogenetic protein 4)
- BMP6 (bone morphogenetic protein 6)
- CAMP (cathelicidin antimicrobial peptide)
- CASP1 (caspase 1)
- CASP3 (caspase 3)
- CASP8 (caspase 8)
- CCL27 (C-C motif chemokine ligand 27)
- CDKN1A (cyclin dependent kinase inhibitor 1A)
- CDSN (corneodesmosin)
- CLDN1 (claudin 1)
- CLDN3 (claudin 3)
- CLEC10A (C-type lectin domain containing 10A)
- CLEC12B (C-type lectin domain family 12 member B)
- CLEC4A (C-type lectin domain family 4 member A)
- CLEC4C (C-type lectin domain family 4 member C)
- CLEC4D (C-type lectin domain family 4 member D)
- CLEC5A (C-type lectin domain containing 5A)
- CLEC6A (C-type lectin domain containing 6A)
- CLEC7A (C-type lectin domain containing 7A)
- CRK (CRK proto-oncogene, adaptor protein)
- CTNNB1 (catenin beta 1)
- CTSD (cathepsin D)
- CTSH (cathepsin H)
- CTSK (cathepsin K)
- CTSL (cathepsin L)
- CXCL8 (C-X-C motif chemokine ligand 8)
- DEFB1 (defensin beta 1)
- DEFB103A (defensin beta 103A)
- DEFB103B (defensin beta 103B)
- DEFB4A (defensin beta 4A)
- DEFB4B (defensin beta 4B)
- EGF (epidermal growth factor)
- EGFR (epidermal growth factor receptor)
- EHMT1 (euchromatic histone lysine methyltransferase 1)
- ERBB2 (erb-b2 receptor tyrosine kinase 2)
- ERBB4 (erb-b2 receptor tyrosine kinase 4)
- EREG (epiregulin)
- EYA1 (EYA transcriptional coactivator and phosphatase 1)
- FAS (Fas cell surface death receptor)
- FGF2 (fibroblast growth factor 2)
- FGF7 (fibroblast growth factor 7)
- FN1 (fibronectin 1)
- GJB2 (gap junction protein beta 2)
- GJB6 (gap junction protein beta 6)
- GRAP2 (GRB2 related adaptor protein 2)
- HBEGF (heparin binding EGF like growth factor)
- HGF (hepatocyte growth factor)
- HMGB1 (high mobility group box 1)
- IL1A (interleukin 1 alpha)
- IL1B (interleukin 1 beta)
- IVL (involucrin)
- JAK1 (Janus kinase 1)
- KRT13 (keratin 13)
- KRT16 (keratin 16)
- KRT19 (keratin 19)
- LCN2 (lipocalin 2)
- LOX (lysyl oxidase)
- LY75 (lymphocyte antigen 75)
- LY75-CD302 (LY75-CD302 readthrough)
- MAPK1 (mitogen-activated protein kinase 1)
- MAPK14 (mitogen-activated protein kinase 14)
- MAPK3 (mitogen-activated protein kinase 3)
- MARVELD2 (MARVEL domain containing 2)
- MGLL (monoglyceride lipase)
- MMP2 (matrix metallopeptidase 2)
- MMP9 (matrix metallopeptidase 9)
- MRC1 (mannose receptor C-type 1)
- MT-CO2 (mitochondrially encoded cytochrome c oxidase II)
- MYC (MYC proto-oncogene, bHLH transcription factor)
- NME1 (NME/NM23 nucleoside diphosphate kinase 1)
- NOD1 (nucleotide binding oligomerization domain containing 1)
- NOD2 (nucleotide binding oligomerization domain containing 2)
- NOS1 (nitric oxide synthase 1)
- NOS2 (nitric oxide synthase 2)
- OSTF1 (osteoclast stimulating factor 1)
- PCNA (proliferating cell nuclear antigen)
- PGF (placental growth factor)
- PIK3CA (phosphatidylinositol-4,5-bisphosphate 3-kinase catalytic subunit alpha)
- PIK3CB (phosphatidylinositol-4,5-bisphosphate 3-kinase catalytic subunit beta)
- PIK3CD (phosphatidylinositol-4,5-bisphosphate 3-kinase catalytic subunit delta)
- PIK3CG (phosphatidylinositol-4,5-bisphosphate 3-kinase catalytic subunit gamma)
- POLDIP2 (DNA polymerase delta interacting protein 2)
- PSMD10 (proteasome 26S subunit, non-ATPase 10)
- PTGS2 (prostaglandin-endoperoxide synthase 2)
- PTN (pleiotrophin)
- PYCARD (PYD and CARD domain containing)
- RAF1 (Raf-1 proto-oncogene, serine/threonine kinase)
- RNF19A (ring finger protein 19A, RBR E3 ubiquitin protein ligase)
- S100A1 (S100 calcium binding protein A1)
- S100A7 (S100 calcium binding protein A7)
- SESN2 (sestrin 2)
- SIX1 (SIX homeobox 1)
- SLPI (secretory leukocyte peptidase inhibitor)
- SPIN1 (spindlin 1)
- SPP1 (secreted phosphoprotein 1)
- SPRR2A (small proline rich protein 2A)
- SSRP1 (structure specific recognition protein 1)
- STAT3 (signal transducer and activator of transcription 3)
- STAT5A (signal transducer and activator of transcription 5A)
- STAT5B (signal transducer and activator of transcription 5B)
- STS (steroid sulfatase)
- TFPI (tissue factor pathway inhibitor)
- TGFA (transforming growth factor alpha)
- TGFB1 (transforming growth factor beta 1)
- TGM5 (transglutaminase 5)
- TIMP1 (TIMP metallopeptidase inhibitor 1)
- TLR2 (toll like receptor 2)
- TLR4 (toll like receptor 4)
- TNF (tumor necrosis factor)
- TP53 (tumor protein p53)
- TRPV3 (transient receptor potential cation channel subfamily V member 3)
- TRPV4 (transient receptor potential cation channel subfamily V member 4)
- TRPV6 (transient receptor potential cation channel subfamily V member 6)
- VEGFA (vascular endothelial growth factor A)
- VTN (vitronectin)
- ZHX2 (zinc fingers and homeoboxes 2)
